Gene list: PMC7825356-8844261.f3.docx-10-ZFHX4 ZFHX4
Species: Homo sapiens
Database: Enrichr library Rummagene transcription factors
Study: PMC7825356
Set type: gene sets mined from supplementary tables of open-access papers
Resource: https://rummagene.com/

Genes (56):
CYP8B1, CA13, DMTN, ARRDC3, NDUFC2-KCTD14, SPIB, KLF13, LMX1B, SLC12A3, MYH14, DGCR8, ENY2, CYP2C9, DGKE, KRT6A, DLAT, TRAF7, CYP2C18, GIPC1, RFLNB, ATG14, C1QTNF9B, ALDH3B2, C1QTNF9, FXN,
L3MBTL2, ING4, RSBN1, COX6B2, ITSN2, PVRIG, CAPNS1, CYP2C19, RNASEH2C, MGST2, KRT6C, EIF2B3, NDUFC2, KIAA1671, GABRA3, SH3TC2, ZNF365, MFHAS1, SGSM1, TESPA1, NCAPH, KRT6B, RBMS2, MRPL30, TEAD3,
TANC1, ACAN, LARP1, PRPS2, IDO2, HHAT
